Organism: Mus musculus
Source: miEAA, GO Annotations indirect mature

microRNAs (8):
mmu-miR-101a-3p mmu-miR-129-5p mmu-miR-133a-3p mmu-miR-26b-5p mmu-miR-3103-3p mmu-miR-448-3p mmu-miR-511-5p mmu-miR-692

microRNA set: negative regulation of smooth muscle contraction (GO:0045986)
